# distal axon (GO:0150034)

Organism: Mus musculus
Source: miEAA, GO Annotations indirect mature

microRNAs (21):
- mmu-miR-324-3p
- mmu-miR-181b-5p
- mmu-miR-425-5p
- mmu-miR-7b-5p
- mmu-miR-129-5p
- mmu-miR-344d-3p
- mmu-miR-34b-5p
- mmu-miR-301b-3p
- mmu-miR-17-5p
- mmu-miR-26a-5p
- mmu-miR-124-3p
- mmu-miR-9-5p
- mmu-miR-362-5p
- mmu-miR-5101
- mmu-miR-410-3p
- mmu-miR-30e-5p
- mmu-miR-340-5p
- mmu-miR-181a-5p
- mmu-miR-758-3p
- mmu-miR-344e-3p
- mmu-miR-15a-5p
